OXR1 (Homo sapiens): relations recorded in curated interaction databases

OXR1 interacts with ACTB (IntAct/BioGRID) [PMID 26496610]; ASAH1 (BioGRID) [PMID 35831314]; ATG9A (BioGRID) [PMID 34369648]; CLIC6 (IntAct) [PMID 35914814]; DUSP8 (BioGRID) [PMID 27432908]; GTF2E1 (BioGRID) [PMID 22863883]; HSPA1A (BioGRID) [PMID 33961781]; HSPA1B (BioGRID) [PMID 33961781]; HSPA7 (BioGRID) [PMID 33961781]; HULC (BioGRID) [PMID 32572027]; IFITM3 (BioGRID) [PMID 34709727]; IQGAP1 (IntAct/BioGRID) [PMID 26496610]; KEAP1 (IntAct/BioGRID) [PMID 25416956]; LAMTOR1 (BioGRID) [PMID 34079125]; LIG4 (BioGRID) [PMID 22990118]; MYO1C (IntAct/BioGRID) [PMID 26496610]; NCBP1 (BioGRID) [PMID 35831314]; NMI (BioGRID) [PMID 22863883]; RAB11A (BioGRID) [PMID 34079125]; RAB3B (BioGRID) [PMID 34079125]; RAB4A (BioGRID) [PMID 34079125]; RAB9A (BioGRID) [PMID 34079125]; RBIS (BioGRID) [PMID 35831314]; RFC1 (IntAct/BioGRID) [PMID 30021884]; RPA1 (BioGRID) [PMID 35831314].
OXR1 interacts with RPL24 (BioGRID) [PMID 22863883]; RPS20 (BioGRID) [PMID 35831314]; STX7 (BioGRID) [PMID 34079125]; TOLLIP (BioGRID) [PMID 22863883]; TRIM67 (BioGRID) [PMID 36215168]; VPS35 (BioGRID) [PMID 22863883].